Disease: contact dermatitis
Species: Rattus norvegicus
Database: Rat Genome Database disease ontology annotations
Description: A type of acute or chronic skin reaction in which sensitivity is manifested by reactivity to materials or substances coming in contact with the skin. It may involve allergic or non-allergic mechanisms.
Identifier: DOID:2773
Synonyms: contact dermatitides; contact dermatitis/eczema; Contact Eczema; contact hypersensitivities; Contact Hypersensitivity; Contact Sensitivities
Parent terms: is a dermatitis; is a Eczematous Skin Diseases
Child terms with annotated genes: irritant dermatitis (12); allergic contact dermatitis (203); occupational dermatitis (9); Eczema (25)
Evidence codes: ISO sequence orthology

Genes annotated directly (84):
- Dusp1 (dual specificity phosphatase 1): ISO from CTD PMID:25724174 | treatment, ISO PMID:23076500
- Akr1c2 (aldo-keto reductase family 1, member C2): ISO from CTD PMID:25724174
- Ccr1 (C-C motif chemokine receptor 1): ISO from CTD PMID:25724174
- Cxcr3 (C-X-C motif chemokine receptor 3): ISO from CTD PMID:25724174
- Serpinb3a (serpin family B member 3A): ISO from CTD PMID:25724174
- Sod3 (superoxide dismutase 3): ISO from CTD PMID:17392825
- Esr2 (estrogen receptor 2): severity, ISO PMID:18167605
- Xrcc1 (X-ray repair cross complementing 1): susceptibility, ISO PMID:23375119
- Il18 (interleukin 18): ISO from CTD PMID:25724174
- Krt4 (keratin 4): ISO from CTD PMID:25724174
- Nrg1 (neuregulin 1): ISO from CTD PMID:25724174
- Serpinb3 (serpin family B member 3): ISO from CTD PMID:25724174
- Gclc (glutamate-cysteine ligase, catalytic subunit): ISO from CTD PMID:25724174
- F11r (F11 receptor): ISO PMID:15343392
- RT1-DMa (RT1 class II, locus DMa): ISO from CTD PMID:18348411
- Sell (selectin L): ISO PMID:20182448
- Gsr (glutathione-disulfide reductase): ISO from CTD PMID:25724174
- Il13 (interleukin 13): treatment, ISO PMID:19951958
- Tpsab1 (tryptase alpha/beta 1): ISO from CTD PMID:25724174
- Lcn2 (lipocalin 2): ISO from CTD PMID:25724174
- Defb1 (defensin beta 1): ISO from CTD PMID:25724174
- Hspb1 (heat shock protein family B (small) member 1): ISO from CTD PMID:25724174
- Gss (glutathione synthetase): ISO from CTD PMID:25724174
- Cxcl14 (C-X-C motif chemokine ligand 14): ISO from CTD PMID:25724174
- Ddit3 (DNA-damage inducible transcript 3): ISO from CTD PMID:25724174
- Fabp4 (fatty acid binding protein 4): ISO from CTD PMID:25724174
- Icam1 (intercellular adhesion molecule 1): ISO PMID:20182448
- Casp8 (caspase 8): ISO from CTD PMID:25724174
- Krt10 (keratin 10): ISO from CTD PMID:25724174
- Ccl27 (C-C motif chemokine ligand 27): ISO from CTD PMID:25724174
- Ager (advanced glycosylation end product-specific receptor): ISO PMID:23594597
- Ccn2 (cellular communication network factor 2): ISO from CTD PMID:25724174
- Prdx6 (peroxiredoxin 6): ISO from CTD PMID:25724174
- Pir (pirin): ISO from CTD PMID:25724174
- Akr1b10 (aldo-keto reductase family 1 member B10): ISO from CTD PMID:25724174
- Psmd12 (proteasome 26S subunit, non-ATPase 12): ISO from CTD PMID:25724174
- Cd46 (CD46 molecule): ISO PMID:12055630
- Stoml2 (stomatin like 2): ISO from CTD PMID:25724174
- Fth1 (ferritin heavy chain 1): ISO from CTD PMID:25724174
- Mmp10 (matrix metallopeptidase 10): ISO from CTD PMID:25724174
- Gstp1 (glutathione S-transferase pi 1): ISO from CTD PMID:25724174
- Hsp90aa1 (heat shock protein 90 alpha family class A member 1): ISO from CTD PMID:25724174
- S100a8 (S100 calcium binding protein A8): ISO from CTD PMID:25724174
- Ctla4 (cytotoxic T-lymphocyte-associated protein 4): ISO PMID:11348467
- Ltb (lymphotoxin beta): ISO PMID:11390430
- Crhr1 (corticotropin releasing hormone receptor 1): ISO from CTD PMID:12631246
- Cd86 (CD86 molecule): ISO from CTD PMID:25724174
- Cd44 (CD44 molecule): ISO from CTD PMID:25724174
- Nqo1 (NAD(P)H quinone dehydrogenase 1): ISO from CTD PMID:25724174
- Kif2c (kinesin family member 2C): ISO from CTD PMID:25724174
- Ahr (aryl hydrocarbon receptor): ISO from CTD PMID:25724174
- Slc7a11 (solute carrier family 7 member 11): ISO from CTD PMID:25724174
- G6pd (glucose-6-phosphate dehydrogenase): ISO from CTD PMID:25724174
- Hmox1 (heme oxygenase 1): ISO from CTD PMID:25724174
- Krt2 (keratin 2): ISO from CTD PMID:25724174
- Tlr8 (toll-like receptor 8): ISO from CTD PMID:25724174
- Tlr4 (toll-like receptor 4): ISO from CTD PMID:18725520
- Il4 (interleukin 4): treatment, ISO PMID:12188032
- Kdr (kinase insert domain receptor): ISO PMID:15500639
- Cyp1a1 (cytochrome P450, family 1, subfamily a, polypeptide 1): ISO from CTD PMID:25724174
- Anxa1 (annexin A1): ISO PMID:23267026
- Bcl2 (BCL2, apoptosis regulator): ISO from CTD PMID:25724174
- Mlana (melan-A): ISO from CTD PMID:25724174
- Tnfsf9 (TNF superfamily member 9): ISO from CTD PMID:25724174
- Txn1 (thioredoxin 1): ISO from CTD PMID:25724174
- Nqo2 (N-ribosyldihydronicotinamide:quinone dehydrogenase 2): ISO from CTD PMID:25724174
- Glb1 (galactosidase, beta 1): ISO from CTD PMID:25724174
- Vegfa (vascular endothelial growth factor A): ISO from CTD PMID:25724174
- Hdac4 (histone deacetylase 4): ISO from CTD PMID:25724174
- Ugt1a1 (UDP glucuronosyltransferase family 1 member A1): ISO from CTD PMID:25724174
- Igfbp6 (insulin-like growth factor binding protein 6): ISO from CTD PMID:25724174
- Lta (lymphotoxin alpha): ISO PMID:11390430
- Igfbp2 (insulin-like growth factor binding protein 2): ISO from CTD PMID:25724174
- Sod1 (superoxide dismutase 1): ISO from CTD PMID:25724174
- Ing1 (inhibitor of growth family, member 1): ISO from CTD PMID:25724174
- Mmp8 (matrix metallopeptidase 8): ISO from CTD PMID:25724174
- Flg (filaggrin): ISO from CTD PMID:25724174
- Ctss (cathepsin S): ISO from CTD PMID:25724174
- Ugt1a6a (UDP glucuronosyltransferase family 1 member A6a): ISO from CTD PMID:25724174
- Osm (oncostatin M): ISO from CTD PMID:25724174
- Cyp1b1 (cytochrome P450, family 1, subfamily b, polypeptide 1): ISO from CTD PMID:25724174
- Ccl2 (C-C motif chemokine ligand 2): ISO PMID:22679019
- Cldn1 (claudin 1): ISO from CTD PMID:23136956
- Txnrd1 (thioredoxin reductase 1): ISO from CTD PMID:25724174

Further genes annotated to more specific terms (214):
Stat3, Rab32, Tlr2, Osmr, Ncf4, Spink5, Mki67, Cbr1, St6gal1, Cish, Il10, Emb, Tmsb10, Trim31, Il5, Ngfr, Fcgr2a, Ninj1, Upp1, Emsy, Kcnj11, Npsr1, Il21r, Il13ra1, Hnmt,
Apoe, Cxcl2, Ccl5, Ipcef1, Tlr7, Cd14, Qpct, Mbl2, Ccl26, Trpv3, Jam2, Fas, Kmo, Cx3cr1, Ms4a2, Slc11a1, Mapk8, Ccl11, RT1-Ha, Cldn23, Sharpin, Abca6, Trim40, Spp1, Il25,
Plat, Il31, Slc7a5, Trio, Phip, C3, Phlda1, Cic, Ifngr1, Ccl24, Selp, Chd8, Hydin, Pdcd10, Havcr1, Cidec, Il17a, Ccl20, Grk2, Nfkbiz, Foxp3, Ier3, Il4r, Wasl, Itgam,
Cx3cl1, Tmem79, Cma1, Mc1r, Rnase3, Pstpip1, Ctse, Tnf, Ppia, Ntrk1, F13a1, Socs2, Sptbn4, Socs1, Gstm1, Kcnd3, Ccl22, Meox1, Flt1, Ifng, Actl9, Card11, Il6, RT1-Hb-ps1, Vdr,
Scn2a, Cdsn, Prdx4, Nlrc4, Ep300, Ccl17, Ccdc39, Ppara, Igsf6, Mmp9, Nfe2l2, Numa1, Tnfrsf13b, Nat2, Gstt1, Fyb1, Naa15, Ppp2r5d, Cd80, Cd36, Il2, Il17f, Bdkrb2, Ccr2, Kng1,
Bdnf, Tgfb1, Slc2a3, Stat6, Sele, Phf11, Aicda, Rgs1, Jam3, Nfkbia, Cacna1d, Ifnl3, Hsd11b1, Atp1a2, Stac, Armc9, Ccr3, Il2ra, Ngf, Setbp1, Nat1, Ovol1, Cul4b, Il13ra2, Col6a5,
Fzd6, Adam17, Dock8, Ifi30, Mmp3, Ccl19, Ctsc, Plau, Cd40, Stat4, Relb, Vnn1, Calcrl, Timd4, Cxcl10, Tslp, Havcr2, Tap2, Ogg1, Crem, Pole, Traf3ip2, Pmm2, Tnfaip6, Nod1,
Ccr5, Pcdh1, Ccdc80, Slc6a1, Fgl2, Mrc1, Shoc2, Ets2, Dnah11, Srrm2, Sat1, Pim1, Il1b, Mxd1, Cntn3, Il18bp, Nampt, Plcb1, Il1a, Il33, Stxbp1, Gabbr1, Setx, C2, Cd3d,
Mir21, Lrba, Cdk13, Asrgl1, Coasy, Cyp4f39, Mir155, Csnk2a1, Aldh2, F2, Il23a, Artn, Trim10, Bmp6
